Organism: Gallus gallus
Source: Gene Ontology annotations
Aspect: biological process
Evidence codes: IEA electronic annotation

Genes annotated directly (1):
- SRD5A2 (steroid 5 alpha-reductase 2): involved in, IEA

GO term: testosterone biosynthetic process
The chemical reactions and pathways resulting in the formation of testosterone, an androgen having 17beta-hydroxy and 3-oxo groups, together with unsaturation at C-4 C-5.
Identifier: GO:0061370
Parent terms: is a steroid biosynthetic process; is a ketone biosynthetic process; is a olefinic compound biosynthetic process
